CELL CYCLE CHO WHITFIELD
Homo sapiens, SignatureDB (Staudt laboratory)

Genes (94):
ARL6IP1, ATAD2, AURKA, BUB1, BUB3, C11orf58, SAPCD2, CAPN7, CASP3, CCNA2, CCNB1, CCNB2, CCND1, CCNF, CDC20, CDC25A, CDCA7, CDCA8, CDK1, CDKN2D, CENPA, CHAF1B, CKAP5, CKS1B, CKS2, CTSD, DCAF7, DLGAP5, DNAH11, DSPP, E2F5, FABP1, PIMREG, SACK1D, FOXM1, G2E3, GMNN, GRPEL1, H1-0, H2AX, H2AC6, H4C3, HMMR, IL10, KDM5B, KIF11, KIF14, KIF23, KIF2C, KIFC1, KPNA2, MATN2, MCM4, MCM6, MCM7, MELK, MKI67, MOGAT2, NECAB3, NFIC, NOTCH1, NUP98, PASK, JADE2, PKMYT1, PLK1, POLD3, POM121, PRIM2, PSEN1, RAB23, RAD21, RBBP8, RBM8A, RFC4, RGS3, RNPS1, RUNX1, KMT5A, SLBP, SMTN, SRF, TACC3, TFAP2A, TOP2A, TPX2, TROAP, TTK, UBE2C, UBE2S, UHRF1, UNG, VANGL1, ZNF367
